Compound: HTS-05058
Species: Homo sapiens
Database: DSigDB
Evidence: PubChem bioassay activity

Targets (18):
- MRGPRX1 (MAS related GPR family member X1)
- GSK3A (glycogen synthase kinase 3 alpha)
- PRKD1 (protein kinase D1)
- CDK5 (cyclin dependent kinase 5): AC50_uM 0.268 uM
- GSK3B (glycogen synthase kinase 3 beta): EC50_uM 2.988 uM
- STAT3 (signal transducer and activator of transcription 3)
- CDK5R1 (cyclin dependent kinase 5 regulatory subunit 1): AC50_uM 0.268 uM
- TDP1 (tyrosyl-DNA phosphodiesterase 1): Potency 18.3564 uM
- PLK1 (polo like kinase 1)
- CTDSP1 (CTD small phosphatase 1)
- PPARG (peroxisome proliferator activated receptor gamma)
- PTK2B (protein tyrosine kinase 2 beta): IC50 8.776 uM
- SLC5A7 (solute carrier family 5 member 7)
- CYP2C19 (cytochrome P450 family 2 subfamily C member 19)
- NFE2L2 (NFE2 like bZIP transcription factor 2): Potency 7.3078 uM
- STK33 (serine/threonine kinase 33): EC50_uM 7.941 uM
- CYP2C9 (cytochrome P450 family 2 subfamily C member 9)
- NCOA3 (nuclear receptor coactivator 3)
